Organism: Xenopus laevis
Source: Gene Ontology annotations
Aspect: molecular function
Evidence codes: IEA electronic annotation

Genes annotated directly (2):
- ugt8.S (UDP glycosyltransferase 8 S homeolog): enables, IEA
- ugt8.L (UDP glycosyltransferase 8 L homeolog): enables, IEA

GO term: N-acylsphingosine galactosyltransferase activity
Catalysis of the reaction: N-acylsphing-4-enine + UDP-alpha-D-galactose = a beta-D-galactosyl-(1<->1')-N-acylsphing-4-enine + H+ + UDP.
Identifier: GO:0003851
Synonyms: 2-hydroxyacylsphingosine 1-beta-galactosyltransferase activity
Parent terms: is a UDP-galactosyltransferase activity
